organelle inner membrane (GO:0019866)
Mus musculus, miEAA, GO Annotations indirect mature

microRNAs (10):
mmu-miR-466d-3p, mmu-miR-467g, mmu-miR-376c-3p, mmu-miR-297b-3p, mmu-miR-669m-3p, mmu-miR-669f-3p, mmu-miR-466a-3p, mmu-miR-466n-3p, mmu-miR-466e-3p, mmu-miR-1839-5p
